GO term: glutathione binding
Species: Sus scrofa
Database: Gene Ontology annotations
Description: Binding to glutathione; a tripeptide composed of the three amino acids cysteine, glutamic acid and glycine.
Identifier: GO:0043295
Parent terms: is a anion binding; is a modified amino acid binding; is a oligopeptide binding; is a sulfur compound binding
Aspect: molecular function
Evidence codes: IEA electronic annotation

Genes annotated directly: enables, IEA (5):
- GSS (glutathione synthetase)
- GSTM3 (glutathione S-transferase mu 3)
- LANCL1 (LanC like glutathione S-transferase 1)
- MGST2 (microsomal glutathione S-transferase 2)
- MMACHC (metabolism of cobalamin associated C)
